# vasculogenesis (GO:0001570)

Organism: Mus musculus
Source: miEAA, GO Annotations indirect mature

microRNAs (162):
mmu-miR-3082-5p, mmu-miR-375-3p, mmu-miR-344e-3p, mmu-miR-125b-1-3p, mmu-miR-1981-5p, mmu-miR-705, mmu-miR-196b-5p, mmu-miR-7b-5p, mmu-miR-1952, mmu-miR-3097-3p, mmu-miR-326-3p, mmu-miR-1912-3p, mmu-miR-378a-3p, mmu-miR-199a-3p, mmu-miR-101b-3p, mmu-miR-3075-5p, mmu-let-7b-5p, mmu-miR-124-3p, mmu-miR-324-3p, mmu-miR-185-5p, mmu-miR-223-3p, mmu-miR-149-5p, mmu-miR-20a-5p, mmu-miR-203-3p, mmu-miR-1894-5p,
mmu-miR-297c-5p, mmu-miR-297a-5p, mmu-miR-25-3p, mmu-miR-21a-5p, mmu-miR-150-5p, mmu-miR-3102-5p, mmu-miR-30e-5p, mmu-miR-1188-5p, mmu-miR-344d-3p, mmu-miR-741-3p, mmu-miR-125b-5p, mmu-miR-339-5p, mmu-miR-3971, mmu-miR-466m-5p, mmu-miR-3089-5p, mmu-miR-155-5p, mmu-miR-126a-5p, mmu-miR-9-5p, mmu-miR-27a-3p, mmu-miR-10a-5p, mmu-miR-669o-3p, mmu-miR-680, mmu-miR-17-5p, mmu-miR-876-5p, mmu-miR-804,
mmu-miR-466i-3p, mmu-miR-466n-5p, mmu-miR-5114, mmu-miR-706, mmu-miR-129-5p, mmu-miR-758-3p, mmu-miR-298-5p, mmu-miR-377-3p, mmu-miR-210-3p, mmu-miR-5129-5p, mmu-miR-136-5p, mmu-miR-717, mmu-miR-122-5p, mmu-miR-466k, mmu-miR-1199-5p, mmu-miR-1953, mmu-miR-329-3p, mmu-miR-3069-3p, mmu-miR-181c-5p, mmu-miR-692, mmu-miR-145b, mmu-miR-190a-5p, mmu-miR-340-5p, mmu-miR-182-5p, mmu-miR-5135,
mmu-miR-466e-5p, mmu-miR-3475-3p, mmu-miR-3110-5p, mmu-miR-669m-5p, mmu-miR-3961, mmu-miR-199a-5p, mmu-miR-466a-5p, mmu-miR-124-5p, mmu-miR-141-3p, mmu-miR-363-5p, mmu-miR-224-5p, mmu-miR-31-5p, mmu-miR-541-5p, mmu-miR-301b-3p, mmu-miR-26a-5p, mmu-miR-5101, mmu-miR-199b-3p, mmu-miR-451a, mmu-miR-27b-3p, mmu-miR-675-3p, mmu-miR-5107-5p, mmu-miR-370-3p, mmu-miR-345-5p, mmu-miR-297b-5p, mmu-miR-669d-5p,
mmu-miR-19b-3p, mmu-miR-29b-2-5p, mmu-miR-130b-3p, mmu-miR-343, mmu-miR-690, mmu-miR-466i-5p, mmu-miR-181d-5p, mmu-miR-543-3p, mmu-miR-101a-3p, mmu-miR-10b-5p, mmu-miR-709, mmu-miR-19a-3p, mmu-miR-1198-5p, mmu-miR-181a-5p, mmu-miR-1a-3p, mmu-miR-511-3p, mmu-miR-335-3p, mmu-miR-532-3p, mmu-miR-196a-5p, mmu-miR-466f-3p, mmu-miR-670-5p, mmu-miR-1971, mmu-miR-3470a, mmu-miR-130a-3p, mmu-miR-466d-5p,
mmu-miR-466g, mmu-miR-669a-3-3p, mmu-miR-200a-3p, mmu-miR-3074-5p, mmu-miR-362-5p, mmu-miR-7a-5p, mmu-miR-1905, mmu-miR-3473c, mmu-miR-203-5p, mmu-miR-539-5p, mmu-miR-181b-5p, mmu-miR-5133, mmu-miR-466p-5p, mmu-miR-466h-5p, mmu-miR-3572-3p, mmu-miR-200c-3p, mmu-miR-362-3p, mmu-miR-200b-3p, mmu-miR-546, mmu-miR-204-5p, mmu-miR-184-3p, mmu-miR-665-3p, mmu-miR-338-3p, mmu-miR-1195, mmu-miR-92a-3p,
mmu-miR-466j, mmu-miR-669a-3p, mmu-miR-3095-3p, mmu-miR-128-3p, mmu-miR-410-3p, mmu-miR-1187, mmu-miR-15a-5p, mmu-miR-5125, mmu-miR-425-5p, mmu-miR-324-5p, mmu-miR-466l-5p, mmu-miR-434-3p
